Gene list: 19061838-TableS16
Species: Homo sapiens
Database: Harmonizome dataset GeneSigDB Published Gene Signatures
Study: PMID:19061838
Link: http://genesigdb.org/genesigdb/signaturedetail.jsp?signatureId=19061838-TableS16
Set type: PubMedID
Association: gene-PubMedID associations by PubMedID of publication reporting gene signature
Measurement: association by data aggregation

Genes (82):
- AKAP1 (A-kinase anchoring protein 1)
- APEX1 (apurinic/apyrimidinic endodeoxyribonuclease 1)
- BAX (BCL2 associated X, apoptosis regulator)
- CAD (carbamoyl-phosphate synthetase 2, aspartate transcarbamylase, and dihydroorotase)
- CCKBR (cholecystokinin B receptor)
- CCNB1 (cyclin B1)
- CCND2 (cyclin D2)
- CCT5 (chaperonin containing TCP1 subunit 5)
- CDC25C (cell division cycle 25C)
- CEBPZ (CCAAT enhancer binding protein zeta)
- CKS2 (CDC28 protein kinase regulatory subunit 2)
- CTSC (cathepsin C)
- DDX10 (DEAD-box helicase 10)
- DDX18 (DEAD-box helicase 18)
- DDX5 (DEAD-box helicase 5)
- DKC1 (dyskerin pseudouridine synthase 1)
- E2F1 (E2F transcription factor 1)
- EIF4A1 (eukaryotic translation initiation factor 4A1)
- EIF4B (eukaryotic translation initiation factor 4B)
- ENO1 (enolase 1)
- EXOSC8 (exosome component 8)
- FASN (fatty acid synthase)
- FOSL1 (FOS like 1, AP-1 transcription factor subunit)
- H2AZ1 (H2A.Z variant histone 1)
- HSPA8 (heat shock protein family A (Hsp70) member 8)
- HSPD1 (heat shock protein family D (Hsp60) member 1)
- HSPE1 (heat shock protein family E (Hsp10) member 1)
- ID2 (inhibitor of DNA binding 2)
- IMPA2 (inositol monophosphatase 2)
- LTA4H (leukotriene A4 hydrolase)
- MAT2A (methionine adenosyltransferase 2A)
- METTL1 (methyltransferase 1, tRNA methylguanosine)
- MSH2 (mutS homolog 2)
- MTHFD1 (methylenetetrahydrofolate dehydrogenase, cyclohydrolase and formyltetrahydrofolate synthetase 1)
- NAP1L1 (nucleosome assembly protein 1 like 1)
- NME1 (NME/NM23 nucleoside diphosphate kinase 1)
- NPM1 (nucleophosmin 1)
- NRAS (NRAS proto-oncogene, GTPase)
- NUCLEOLIN (nucleolin multifunctional protein)
- NUP155 (nucleoporin 155)
- PA2G4 (proliferation-associated 2G4)
- PCNA (proliferating cell nuclear antigen)
- PHB1 (prohibitin 1)
- POLD2 (DNA polymerase delta 2, accessory subunit)
- PPAT (phosphoribosyl pyrophosphate amidotransferase)
- PPIA (peptidylprolyl isomerase A)
- PPID (peptidylprolyl isomerase D)
- PRDX3 (peroxiredoxin 3)
- PREP (prolyl endopeptidase)
- PRPS2 (phosphoribosyl pyrophosphate synthetase 2)
- PSMB1 (proteasome 20S subunit beta 1)
- PTEN (phosphatase and tensin homolog)
- PYCR1 (pyrroline-5-carboxylate reductase 1)
- RIOX2 (ribosomal oxygenase 2)
- RPL10 (ribosomal protein L10)
- RPL19 (ribosomal protein L19)
- RPL22 (ribosomal protein L22)
- RPL27 (ribosomal protein L27)
- RPL27A (ribosomal protein L27a)
- RPL32 (ribosomal protein L32)
- RPL5 (ribosomal protein L5)
- RPL9 (ribosomal protein L9)
- RPS13 (ribosomal protein S13)
- RPS16 (ribosomal protein S16)
- RPS19 (ribosomal protein S19)
- RPS5 (ribosomal protein S5)
- RPS6KA2 (ribosomal protein S6 kinase A2)
- SHMT1 (serine hydroxymethyltransferase 1)
- SLC25A3 (solute carrier family 25 member 3)
- SLC39A6 (solute carrier family 39 member 6)
- SNRPB (small nuclear ribonucleoprotein polypeptides B and B1)
- SNRPD3 (small nuclear ribonucleoprotein D3 polypeptide)
- SRM (spermidine synthase)
- TERT (telomerase reverse transcriptase)
- TFRC (transferrin receptor)
- TOP1 (DNA topoisomerase I)
- TXN (thioredoxin)
- TYMS (thymidylate synthetase)
- UBE2C (ubiquitin conjugating enzyme E2 C)
- UCHL1 (ubiquitin C-terminal hydrolase L1)
- UXT (ubiquitously expressed prefoldin like chaperone)
- YBX3 (Y-box binding protein 3)
